# DNA strand displacement

Organism: Schizosaccharomyces pombe
Source: Gene Ontology annotations
Aspect: biological process
Evidence codes: IDA direct assay

The rejection of the broken 3' single-strand DNA molecule that formed heteroduplex DNA with its complement in an intact duplex DNA. The Watson-Crick base pairing in the original duplex is restored. The rejected 3' single-strand DNA molecule reanneals with its original complement to reform two intact duplex molecules.

Genes annotated directly (1):
- fml1 (ATP-dependent 3' to 5' DNA helicase): involved in, IDA PMID:18851838

Identifier: GO:0000732
Synonyms: strand displacement
Parent terms: is a DNA metabolic process; part of DNA recombination
Child terms with annotated genes: meiotic strand displacement (1)
